Organism: Homo sapiens
Source: TargetScanHuman 8.0
Method: default predictions from seed matches in 3' UTRs; a lower score predicts stronger repression

Cumulative weighted context++ score -0.4 or lower (36):
- ACER3 (alkaline ceramidase 3)
- CACNA2D1 (calcium voltage-gated channel auxiliary subunit alpha2delta 1)
- CCDC85C (coiled-coil domain containing 85C)
- CFAP263 (cilia and flagella associated protein 263)
- DDIT4L (DNA damage inducible transcript 4 like)
- DEFB118 (defensin beta 118)
- EFNA5 (ephrin A5)
- EGR3 (early growth response 3)
- FGF18 (fibroblast growth factor 18)
- HAPSTR1 (HUWE1 associated protein modifying stress responses)
- LILRA6 (leukocyte immunoglobulin like receptor A6)
- LINC03040 (long independently transcribed non-coding RNA 3040)
- MAP3K8 (mitogen-activated protein kinase kinase kinase 8)
- MED8 (mediator complex subunit 8)
- MTURN (maturin, neural progenitor differentiation regulator homolog)
- MZB1 (marginal zone B and B1 cell specific protein)
- NEURL1B (neuralized E3 ubiquitin protein ligase 1B)
- NHLH1 (nescient helix-loop-helix 1)
- NLN (neurolysin)
- OR2A7 (olfactory receptor family 2 subfamily A member 7)
- P2RX6 (purinergic receptor P2X 6)
- PLEKHA3 (pleckstrin homology domain containing A3)
- PPP1R17 (protein phosphatase 1 regulatory subunit 17)
- PRKCSH (PRKCSH beta subunit of glucosidase II)
- PTMA (prothymosin alpha)
- RNF167 (ring finger protein 167)
- RRM2B (ribonucleotide reductase regulatory TP53 inducible subunit M2B)
- SCOC (short coiled-coil protein)
- ST6GALNAC3 (ST6 N-acetylgalactosaminide alpha-2,6-sialyltransferase 3)
- STX12 (syntaxin 12)
- SZRD1 (SUZ RNA binding domain containing 1)
- TGOLN2 (trans-golgi network protein 2)
- TMEM139 (transmembrane protein 139)
- TPD52 (tumor protein D52)
- YBX3 (Y-box binding protein 3)
- ZMAT3 (zinc finger matrin-type 3)

Score from -0.4 to -0.2 (109):
- AC006132.1
- AC174470.1
- ACAA2 (acetyl-CoA acyltransferase 2)
- ADAM19 (ADAM metallopeptidase domain 19)
- ADAMTS5 (ADAM metallopeptidase with thrombospondin type 1 motif 5)
- ADGRG3 (adhesion G protein-coupled receptor G3)
- AP4E1 (adaptor related protein complex 4 subunit epsilon 1)
- ARSI (arylsulfatase family member I)
- ATP1A2 (ATPase Na+/K+ transporting subunit alpha 2)
- B4GALT5 (beta-1,4-galactosyltransferase 5)
- BBX (BBX high mobility group box domain containing)
- BMPR1A (bone morphogenetic protein receptor type 1A)
- BRMS1L (BRMS1 like transcriptional repressor)
- C10orf88 (chromosome 10 open reading frame 88)
- C17orf107 (chromosome 17 open reading frame 107)
- CACNB3 (calcium voltage-gated channel auxiliary subunit beta 3)
- CAPN5 (calpain 5)
- CASK (calcium/calmodulin dependent serine protein kinase)
- CDIPT (CDP-diacylglycerol--inositol 3-phosphatidyltransferase)
- CDV3 (CDV3 homolog)
- CRB3 (crumbs cell polarity complex component 3)
- CRY2 (cryptochrome circadian regulator 2)
- CYTIP (cytohesin 1 interacting protein)
- DCAF10 (DDB1 and CUL4 associated factor 10)
- DIRAS1 (DIRAS family GTPase 1)
- DMBX1 (diencephalon/mesencephalon homeobox 1)
- DNAJC6 (DnaJ heat shock protein family (Hsp40) member C6)
- EIF2B2 (eukaryotic translation initiation factor 2B subunit beta)
- ESYT2 (extended synaptotagmin 2)
- EZH1 (enhancer of zeste 1 polycomb repressive complex 2 subunit)
- FAM124B (family with sequence similarity 124 member B)
- FAM180A (family with sequence similarity 180 member A)
- FBXL16 (F-box and leucine rich repeat protein 16)
- FBXO28 (F-box protein 28)
- FOXB1 (forkhead box B1)
- GINS4 (GINS complex subunit 4)
- GNE (glucosamine (UDP-N-acetyl)-2-epimerase/N-acetylmannosamine kinase)
- GNPNAT1 (glucosamine-phosphate N-acetyltransferase 1)
- GPD1 (glycerol-3-phosphate dehydrogenase 1)
- GRPEL2 (GrpE like 2, mitochondrial)
- HEMK1 (HemK methyltransferase 1, mitochondrial release factors N(5)-glutamine)
- HIP1 (huntingtin interacting protein 1)
- HOXA13 (homeobox A13)
- IKZF4 (IKAROS family zinc finger 4)
- IP6K1 (inositol hexakisphosphate kinase 1)
- JMJD7-PLA2G4B (JMJD7-PLA2G4B readthrough)
- KLF7 (KLF transcription factor 7)
- KLF9 (KLF transcription factor 9)
- KLHL4 (kelch like family member 4)
- KPNA1 (karyopherin subunit alpha 1)
- LIF (LIF interleukin 6 family cytokine)
- LILRB2 (leukocyte immunoglobulin like receptor B2)
- LNX2 (ligand of numb-protein X 2)
- LRRFIP1 (LRR binding FLII interacting protein 1)
- LUC7L3 (LUC7 like 3 pre-mRNA splicing factor)
- MATR3 (matrin 3)
- METAP1 (methionyl aminopeptidase 1)
- MFSD6 (major facilitator superfamily domain containing 6)
- MRFAP1 (Morf4 family associated protein 1)
- MSL1 (MSL complex subunit 1)
- MTF2 (metal response element binding transcription factor 2)
- MTMR6 (myotubularin related protein 6)
- NAA50 (N-alpha-acetyltransferase 50, NatE catalytic subunit)
- NDUFA7 (NADH:ubiquinone oxidoreductase subunit A7)
- NIPSNAP2 (nipsnap homolog 2)
- NOVA1 (NOVA alternative splicing regulator 1)
- NUDC (nuclear distribution C, dynein complex regulator)
- ODC1 (ornithine decarboxylase 1)
- PBX1 (PBX homeobox 1)
- PCBD2 (pterin-4 alpha-carbinolamine dehydratase 2)
- PEX5L (peroxisomal biogenesis factor 5 like)
- PIM3 (Pim-3 proto-oncogene, serine/threonine kinase)
- PIP4P2 (phosphatidylinositol-4,5-bisphosphate 4-phosphatase 2)
- PLA2G15 (phospholipase A2 group XV)
- PLPP7 (phospholipid phosphatase 7 (inactive))
- POFUT1 (protein O-fucosyltransferase 1)
- PON2 (paraoxonase 2)
- PPM1D (protein phosphatase, Mg2+/Mn2+ dependent 1D)
- PRKACB (protein kinase cAMP-activated catalytic subunit beta)
- PTBP1 (polypyrimidine tract binding protein 1)
- PTPN11 (protein tyrosine phosphatase non-receptor type 11)
- REPS2 (RALBP1 associated Eps domain containing 2)
- RND2 (Rho family GTPase 2)
- RNF139 (ring finger protein 139)
- RNF152 (ring finger protein 152)
- RNF24 (ring finger protein 24)
- SH3BP5 (SH3 domain binding protein 5)
- SLC22A7 (solute carrier family 22 member 7)
- SLCO3A1 (solute carrier organic anion transporter family member 3A1)
- SMARCC1 (SWI/SNF related BAF chromatin remodeling complex subunit C1)
- SPRED3 (sprouty related EVH1 domain containing 3)
- STK40 (serine/threonine kinase 40)
- STUM (stum, mechanosensory transduction mediator homolog)
- TCOF1 (treacle ribosome biogenesis factor 1)
- TGFA (transforming growth factor alpha)
- TNRC6B (trinucleotide repeat containing adaptor 6B)
- TSPAN14 (tetraspanin 14)
- TTC39C (tetratricopeptide repeat domain 39C)
- UBE2K (ubiquitin conjugating enzyme E2 K)
- UBE2W (ubiquitin conjugating enzyme E2 W)
- ULK2 (unc-51 like autophagy activating kinase 2)
- USB1 (U6 snRNA biogenesis phosphodiesterase 1)
- USP1 (ubiquitin specific peptidase 1)
- WDTC1 (WD and tetratricopeptide repeats 1)
- WEE1 (WEE1 G2 checkpoint kinase)
- WNT7B (Wnt family member 7B)
- YPEL3 (yippee like 3)
- ZNF451 (zinc finger protein 451)
- ZNF784 (zinc finger protein 784)

Score weaker than -0.2, or not scored (174):
ABHD2, ABI2, AC068987.1, ACOX1, AGFG1, AHCYL2, AHSA2P, AJAP1, AKT3, ANAPC16, ANKRD17, ANKRD52, ANTXR2, AP5M1, AQP2, ATG2A, ATL3, ATP6V0A1, AZIN1, BAG1, BCL7A, BMF, BRPF3, C2orf69, CABCOCO1,
CACNA1C, CBFA2T2, CBX5, CCDC120, CCND2, CCR7, CDC6, CDKAL1, CELF2, CEP170, CITED2, CLCN6, CLYBL, CNNM3, COL5A1, CRISPLD2, CRTAP, CXADR, DAAM2, DAPK2, DCDC2, DIAPH2, DLGAP4, DMRTA2, DSEL,
EIF4H, ELMOD3, EPC2, ETS1, FLNB, FOXP4, FZD5, GABPB2, GCC1, GPR155, GPR26, HCN1, HDAC11, HHIP, HIF3A, HIPK2, HIVEP3, HNRNPA3, HOXD9, IGF1, IGFBP4, ING2, IRF6, JAK3, KCMF1,
KCNB1, KCNK15, KIAA1549L, KIF21B, KLHDC10, KLHL18, KPNA3, KRAS, LHX1, LIG3, LRFN1, LSAMP, LZIC, MAFG, MAPK1, MBD5, MCTS1, MIDEAS, MINK1, MLLT3, MME, MMP16, MMS19, MSRB1, MYH9,
MYO18A, MYPN, NADK2, NECAB3, NECTIN4, NEGR1, NFE2L1, NKPD1, NOVA2, NOX5, NUFIP2, NUP37, NXPH3, P2RY2, PAG1, PDE3B, PEX13, PLEKHO1, PLPP3, PSKH1, PTPRU, PURB, PXMP4, RAB3B, RAB5B,
RAD50, RASAL2, RGS17, RIC3, RNF214, SCD, SCN1A, SEMA4F, SEMA6B, SEPHS1, SFT2D2, SGTA, SHISAL1, SLC16A10, SLC24A4, SLC30A8, SLC4A1, SLC6A6, SRCIN1, SRI, SRSF1, ST20-AS1, TAB1, TAF9B, TANGO2,
TAOK1, TFCP2L1, TLNRD1, TMEM120B, TMEM200C, TMEM44, TMPPE, TSC22D2, TULP1, UBN2, USP47, UVRAG, VEZF1, VTCN1, WASF2, WBP11, XIAP, ZBTB16, ZCWPW1, ZEB2, ZNF473, ZNF646, ZNF664, ZNF827

microRNA family: miR-1193 (seed AGGUCAC)
Members: hsa-miR-1193 UAGGUCACCCGUUUGACUAUCC; hsa-miR-370-5p CAGGUCACGUCUCUGCAGUUAC
